Organism: Caenorhabditis elegans
Source: WormEnrichr library GO Biological Process AutoRIF
Set type: genes linked to the term through PubMed papers that mention both

Genes (21):
- bas-1 (Aromatic-L-amino-acid decarboxylase)
- casy-1 (Calsyntenin C-terminal domain-containing protein;Secreted calsyntenin-1)
- clhm-1 (Calcium homeostasis modulator protein)
- daf-2 (Insulin-like receptor subunit beta;Protein kinase domain-containing protein;receptor protein-tyrosine kinase)
- F46C5.9 (WD_REPEATS_REGION domain-containing protein)
- gcy-22 (Receptor-type guanylate cyclase gcy-22)
- gcy-5 (Receptor-type guanylate cyclase gcy-5)
- glr-1 (Glutamate receptor 1)
- glr-5 (GLutamate Receptor family (AMPA))
- gur-3 (Gustatory receptor family protein 3)
- lite-1 (High-energy light unresponsive protein 1)
- npr-1 (Neuropeptide receptor npr-1)
- odr-10 (Serpentine receptor class r-10)
- osm-9 (Ion transport domain-containing protein)
- pkc-2 (Protein kinase C;Protein kinase C-like 2)
- prdx-2 (Peroxiredoxin prdx-2)
- rict-1 (RICTOR_N domain-containing protein;Rapamycin-insensitive companion of mTOR domain-containing protein)
- rsks-1 (Ribosomal protein S6 kinase beta)
- sgk-1 (Serine/threonine-protein kinase sgk-1)
- sinh-1 (Stress-activated map kinase-interacting protein 1 homolog)
- tmc-1 (Transmembrane channel-like protein 1)

Set: sensory perception of taste (GO:0050909)
